GO term: adipokinetic hormone receptor activity
Species: Canis lupus familiaris
Database: Gene Ontology annotations
Description: Combining with an adipokinetic hormone to initiate a change in cell activity. Adipokinetic hormones (AKHs) are protein or peptide hormones that are important for sugar and fat homeostasis in metazoa. In insects, they mobilize sugar and lipids from the insect fat body during energy-requiring activities such as flight and locomotion. They also contribute to hemolymph sugar homeostasis.
Identifier: GO:0097003
Synonyms: AKH receptor activity
Parent terms: is a protein-hormone receptor activity
Aspect: molecular function
Evidence codes: IEA electronic annotation

Genes annotated directly (3):
- CMKLR2 (chemerin chemokine-like receptor 2): enables, IEA
- ADIPOR2 (adiponectin receptor 2): enables, IEA
- CMKLR1 (chemerin chemokine-like receptor 1): enables, IEA
